Organism: Homo sapiens
Source: ChEA3 tissue library, circulatory
Content: genes co-expressed with the factor in samples of this tissue

Co-expressed genes (300):
PCNX3 NDOR1 BAHD1 ZNF512B PRRC2A PPP6R1 RAI1 PXN KMT2B SETD1A ATG2A ARHGAP23 CARM1 SIN3B MICALL1 MED24 TBC1D13 ZDHHC8 BAG6 LTB4R2 MED15 CCDC97 MEN1 SYMPK MED25
PGAP6 NPLOC4 INTS1 GORASP1 CNOT3 HSF1 DNM2 POM121 DCAF15 INF2 GGA3 DNAAF5 DUSP8P5 RANBP10 TBC1D10B DGKZ INPP5E FBXO10 RAVER1 CPSF1 ZMIZ2 KAT2A CSNK1D PI4KA DAGLA
RAB5C MGRN1 ATXN2L TEPSIN ANAPC2 TSC2 NECTIN2 CLCN7 SCRIB ZC3H7B LRCH4 SMARCA4 WIZ DPP9 PEAR1 MINK1 CC2D1A MBOAT7 ATP6AP1 WDR24 ZBTB45 DENND4B CLPTM1 PRRC2B PCGF2
HGS ZNF687 ENG C19orf47 ZC3H3 TMEM94 STRN4 SP2 GMIP RAB11FIP3 RPAP1 FIZ1 SPHK2 SCAF1 PTPN23 SLC9A1 NHSL3 CASKIN2 PRR12 PAK4 PYGO2 GTF2H4 SH3GL1 CAMTA2 PIEZO1
RELA SPINDOC REXO1 MED16 ZNF628 CIZ1 MAP7D1 FAM171A1 MARK2 ZNF710 TBKBP1 GIT1 MAP1S ATXN7L3 GSK3A COASY SEC16A MARK4 FAAP100 TRIM62 ZNF319 CBARP CSK SLC9A5 LRSAM1
VAC14 NUP62 HDAC7 UBE2O MAP2K7 ZFP41 CHERP SHKBP1 ELF4 SGTA RNPEPL1 RPTOR TOR2A ENTREP3 ZNF598 HOXA1 SLC4A11 XKR8 EDC4 DHX34 RAB1B SAMD10 CABLES2 ZNF768 SH2B1
TAB1 ZNF865 HCFC1 PLXND1 KDM8 SPNS1 TTLL4 ATN1 UPF1 CLDN15 FBXL19 GNAI2 AP5B1 TTYH3 PNPLA6 LRRC3 NAPA REPIN1 SGSH RAPGEFL1 RAB11FIP5 INTS5 CIC UBQLN4 ARHGDIA
HDAC10 GAS2L1 XAB2 ZNF282 NKIRAS2 GRN ADGRG1 SLC38A12 SNAPC4 PIAS4 PRR14 TMEM143 ULK3 NADK SCAMP4 CEP170B SLC16A13 USP21 PRMT2IP ARHGEF1 HOXB6 GTPBP1 TRAPPC9 CEL TBC1D25
KCTD13 XRCC1 ORAI1 VPS9D1 TOR4A ZNF653 EPN1 PHC1P1 SLC25A35 KIF1C TMEM259 WDTC1 PRICKLE3 MAPK7 TSC22D4 FZR1 RAB43 MAN2A2 CAPN15 BCAR1 NEURL4 WBP2 CCND3 MSTO2P ZYX
AP5Z1 RP11-274B21.3 SEMA3F SMPD4 TBC1D9B PRKD2 CTC-281F24.5 AP3D1 SLC45A3 ATP13A1 TRPV4 RNF123 LRFN3 RANGAP1 ZSWIM8 FBRS ZNF592 RP11-384K6.6 TYK2 NAA60 ZFHX2 ADAM15 CDIP1 HOXA4 ZNF316
TOLLIP FOXO3B TOP3B RP11-1166P10.1 DBNDD1 VPS37C ECE1 HPS1 MOV10 MIER2 PSKH1 BCORL1 ZNF692 TGFB1 RFX1 PWWP2B CLSTN3 DOCK6 ESS2 SRC CDC42BPB STARD3 CMTM1 SRCAP TMEM102
ZDHHC18 FBRSL1 RGS19 SUFU MYPOP NCOR2 PPP1R37 EPHA2 MCOLN1 PIGO AC004951.5 CRTC2 PELP1 RP11-274B21.4 MON1A ARHGAP39 PLEKHG5 ARMC7 ZNF524 TPRN RNF44 FRS3 PEX14 FHIP2B VAV2

Transcription factor: ZNF142 (zinc finger protein 142)
